Gene list: adora1
Organism: Homo sapiens
Source: Harmonizome dataset GeneRIF Biological Term Annotations
Set type: biological term
Association: gene-biological term associations from literature-supported statements describing functions of genes
Measurement: association by literature curation
adenosine A1 receptor. The protein encoded by this gene is an adenosine receptor that belongs to the G-protein coupled receptor 1 family. There are 3 types of adenosine receptors, each with a specific pattern of ligand binding and tissue distribution, and together they regulate a diverse set of physiologic functions. The type A1 receptors inhibit adenylyl cyclase, and play a role in the fertilization process. Animal studies also suggest a role for A1 receptors in kidney function and ethanol intoxication. Transcript variants with alternative splicing in the 5' UTR have been found for this gene. [provided by RefSeq, Jul 2008] (NCBI Entrez Gene Database, 134)

Genes (3):
- ADORA1 (adenosine A1 receptor)
- PTGDS (prostaglandin D2 synthase)
- ADORA2A (adenosine A2a receptor)
